# alpha-methyl-5-HT

Organism: Homo sapiens
Source: Probes & Drugs

Targets (13):
- HTR1D (5-hydroxytryptamine receptor 1D): agonist; biochemical pActivity 6.35
- HTR1F (5-hydroxytryptamine receptor 1F): agonist; biochemical pActivity 6.7
- HTR1B (5-hydroxytryptamine receptor 1B): biochemical pActivity 6.6
- HTR6 (5-hydroxytryptamine receptor 6): agonist; biochemical pActivity 5.5
- HTR1E (5-hydroxytryptamine receptor 1E): agonist; biochemical pActivity 6.95
- HTR2A (5-hydroxytryptamine receptor 2A): agonist; biochemical pActivity 7.8; cellular pActivity 8.31
- FBXO3 (F-box protein 3): biochemical pActivity 5.4
- BLM (BLM RecQ like helicase): biochemical pActivity 8.7
- HTR4 (5-hydroxytryptamine receptor 4): agonist; biochemical pActivity 5.8
- NPSR1 (neuropeptide S receptor 1): biochemical pActivity 6.2
- HTR2B (5-hydroxytryptamine receptor 2B): biochemical pActivity 6.48
- HTR2C (5-hydroxytryptamine receptor 2C): agonist; biochemical pActivity 7.75; cellular pActivity 8.15
- HTR1A (5-hydroxytryptamine receptor 1A): biochemical pActivity 7.82; cellular pActivity 6.42
